TWIST2 (twist family bHLH transcription factor 2)
Homo sapiens, ChEA3 tissue library, urinary

Content: genes co-expressed with the factor in samples of this tissue

Co-expressed genes (300):
DACT1, PDE6D, SHISAL1, TWIST1, SMIM43, LOXL3, PDGFRL, GCNT1P3, GXYLT2, SLC9B2, AC017078.1, RP11-852E15.1, VN1R20P, OR6N2, SETP6, FAM89A, RP11-40B20.1, RP11-872D17.8, NID2, JAM3, EBF3, TBC1D23, CHSY1, RP11-345I18.1, MRPL53P1,
GLT8D2, MMP2, NEK10, MEDAG, RP11-751L19.1, ZNF587P1, PDLIM1P4, SELE, RP11-17P16.2, RP13-15M17.1, RP11-21M7.2, CYP2F2P, OR2B11, TEX46, TMOD1, CSF3, PID1, CRYZP2, RP11-357G3.1, PRG4, MTRNR2L7, RPL7P32, RP11-651P23.2, ATP8B2, PTGIS,
RP11-343H5.4, RP5-926E3.1, FZD10, STC1, MTCO3P17, TGFB3, LHFPL2, TPSD1, DNAJC19P5, FAM180A, GS1-124K5.12, DDR2, YBX3, HPGDS, RP4-756H11.5, LSM3P4, GATA6, TNFAIP6, RP11-211A18.1, PDPN, PCDHGC4, EBAG9P1, AC004824.1, AC004824.2, SDE2,
DNAJC19P8, RPL36AP41, ANKRD34A, THAP2, CD55, RP5-1052I5.2, RP11-184I16.3, SGCG, MTND4LP12, YIPF7, CEMIP, RP11-798K23.3, FOXF1, RP11-193H5.8, MTATP6P26, AC009977.1, AC079807.3, CNRIP1, PTGS2, MARK3P3, RANBP1, MTRNR2L5, MTND4P22, FAM171B, ADAMTS9,
IL18R1, CTC-788C1.2, GS1-115G20.2, RP11-397P13.7, AMYP1, GABRB2, BCAS2, MTATP6P3, PROK2, RP11-223J6.1, RP11-339A11.1, RP11-557J10.3, ARL13B, MTND6P9, RP11-320P11.1, RP11-27M5.1, KY, RP11-639F1.3, NOAZFP, RP11-6J24.3, RPL7P18, TTYH2, TIMP4, RASD2, NKX3-1,
NPM1P51, RP11-114M1.3, RP11-7G12.1, DNM1P17, MTND2P31, KRABD1, DNAJB8, BATF3, MTCO3P35, CTD-2342I9.1, MAMLD1, RPL21P23, RLF, KCNJ9, ISCA1P6, PDZRN3, SLC16A14, OR4C4P, HGF, AC093716.1, RPS12P31, ZSWIM6, CTB-79E8.3, RP11-684B20.1, GEM,
RAC1P8, HMGB1P26, ETF1P3, PAMR1, COPS4, ZEB1, MTCO2P31, SLFN14, RP11-367H5.8, CACYBPP1, RP1-69B13.2, RP11-639E23.1, AC064836.3, RP11-226P1.1, AP000936.1, RIOK1, RPL36AP10, ZNF415P1, RP11-556G22.1, C1orf21, MTATP6P20, CTC-457E21.4, H2ACP1, GPR119, RAB33B,
OR5F2P, OR4C9P, SRSF7, CLIC4P2, RPL35P3, BTBD7P2, BX682235.1, OR6C65, OR1I1, RP11-182I10.1, FTH1P3, RAB28P3, DGAT2L6, GSTA9P, RP11-25L5.2, RP11-45J1.1, RP11-89A16.1, SETP12, AC010733.5, RP11-50I19.1, FAM170A, DNAJC18, RP11-810F22.1, PHB1P17, RP11-487E1.2,
ATP8B4, RPL21P8, AC009237.13, RP11-478C1.8, C1orf52, BTF3P2, MTCO3P31, GTF2B, RP11-102D18.1, MTND5P6, LPAR1, PHF5AP1, LRRC8C, AC007204.3, PTMAP6, OR1D2, CCDC42, MRPS36P2, HMGB1P37, RP11-1113L8.6, NOP58, LRCH2, EEF1A1P37, MTND4LP9, OR4K17,
FGF7, LL22NC03-80A10.11, RPL7P15, MTND4P25, RP5-879K22.1, RP11-1217F2.20, RPRML, TMEM81, RP13-488H8.1, RP11-646E18.3, FRG2DP, IFT57, RPL31P33, MTND5P41, OR13C1P, TRAV9-1, RP11-292K15.2, IFNA6, RP1-128O3.5, ARHGAP20, OR7E39P, DYRK3, RP11-60E8.3, IL18RAP, CCDC184,
HMGN2P21, BAK1P1, RP11-40G16.1, NACAP2, LNP1, OR1N2, RP11-626I20.2, IL6, HIGD1AP8, RP11-128A6.3, AL132640.1, RPL31P7, RP1-149A16.16, OR7A18P, C1orf198, CBX3P8, CTD-2119L1.1, RP11-1217F2.9, AC013404.1, MTATP6P18, RP11-359H3.4, RP11-305A4.5, RBM43P1, RP11-603J24.9, OR8K4P,
NGF, DCLRE1CP1, RPL7L1P9, CCDC59, NUCLEOLIN, MTCO2P18, IL9RP2, TULP2, RP11-249L12.1, EMILIN2, SNRNP40, OR13C8, TPO, RP1-53C18.3, TRMT10A, ADAMTS2, ISY1, MRFAP1, RPL12P29, MTND4P8, NDUFB9P3, RP11-797J4.1, RP11-174O3.3, MTND5P19, AC108938.3
